microRNA set: RP11-125K10.4
Species: Homo sapiens
Database: miEAA, NPInter mature

microRNAs (1):
- hsa-miR-106a-3p
